norethynodrel
Homo sapiens, DSigDB

Evidence: PubChem bioassay activity

Targets (6):
- AR (androgen receptor): Ratio Potency (uM) 0.0036225 uM; Potency 0.0041 uM; Potency 0.016 uM; Ratio Potency (uM) 0.0619929 uM
- CASP1 (caspase 1)
- ESR1 (estrogen receptor 1): Potency 0.0025 uM; Potency 0.0081 uM; Ratio Potency (uM) 0.0133413 uM
- NLRP1 (NLR family pyrin domain containing 1)
- NR3C1 (nuclear receptor subfamily 3 group C member 1): Potency 5.1169 uM
- TDP1 (tyrosyl-DNA phosphodiesterase 1): Potency 7.1767 uM
